complex cortical dysplasia with other brain malformations 7
Caenorhabditis elegans, Alliance of Genome Resources disease annotations

A complex cortical dysplasia with other brain malformations that is characterized by abnormalities in coritcal brain development that has material basis in autosomal dominant inheritance of heterozygous mutation in the tubulin beta 2B class IIb (TUBB2B) gene on chromosome 6p25.

Identifier: DOID:0090132
Synonyms: CDCBM7; PMGYSA; polymicrogyria due to TUBB2B mutation; polymicrogyria, symmetric or asymmetric; TUBB2B-RELATED CORTICAL MALFORMATION
Parent terms: is a autosomal dominant disease; is a complex cortical dysplasia with other brain malformations
Evidence codes: IEA electronic annotation

Associated genes (7):
- mec-7 (Tubulin beta-1 chain): implicated via orthology, IEA based on TUB2 (Sce)
- tba-2 (Tubulin alpha-2 chain): implicated via orthology, IEA based on Tuba8 (Mmu)
- tbb-2 (Tubulin beta-2 chain): implicated via orthology, IEA based on TUB2 (Sce)
- tbb-1 (Tubulin beta chain): implicated via orthology, IEA based on TUB2 (Sce)
- tbb-4 (Tubulin beta-4 chain): implicated via orthology, IEA based on TUB2 (Sce), TUBB2B (Hsa), Tubb2b (Mmu)
- tba-9 (Tubulin alpha chain): implicated via orthology, IEA based on Tuba8 (Mmu)
- ben-1 (Tubulin beta chain): implicated via orthology, IEA based on TUB2 (Sce)
